Gene group: Carboxylesterases (CEST)
Species: Drosophila melanogaster
Database: FlyBase gene groups
Identifier: FBgg0001817
Parent terms: subgroup of Carboxylic ester hydrolases (CEBH)

Members (25):
- alpha-Est1 (alpha-Esterase-1)
- alpha-Est10 (alpha-Esterase-10)
- alpha-Est2 (alpha-Esterase-2)
- alpha-Est3 (alpha-Esterase-3)
- alpha-Est4 (alpha-Esterase-4)
- alpha-Est5 (alpha-Esterase-5)
- alpha-Est6 (alpha-Esterase-6)
- alpha-Est7 (alpha-Esterase-7)
- alpha-Est8 (alpha-Esterase-8)
- alpha-Est9 (alpha-Esterase-9)
- CG14717 (uncharacterized protein)
- CG2059 (uncharacterized protein)
- CG3841 (uncharacterized protein)
- CG4757 (uncharacterized protein)
- CG5355 (uncharacterized protein)
- CG6414 (uncharacterized protein)
- clt (cricklet)
- Est-6 (Esterase 6)
- Est-P (Esterase P)
- Est-Q (Esterase Q)
- Est17
- gas (gasoline)
- Jhe (Juvenile hormone esterase)
- Jhedup (Juvenile hormone esterase duplication)
- puml (pummelig)
